Organism: Homo sapiens
Source: ChEA3 tissue library, skin
Content: genes co-expressed with the factor in samples of this tissue

Co-expressed genes (300):
CNN2P11, AC004941.5, RP11-368J22.2, AC009237.2, RP11-438N5.4, OR7E129P, BRD7P1, CTC-459F4.6, RBMX2P2, RP11-552O4.2, ANXA10, RPS11P1, GOLGA2P3Y, RP11-18B16.1, PVRIG2P, OR7E2P, PRSS36, RP11-668G10.2, RBMX2P1, ZSCAN5B, PPIL1P1, RP11-447G11.1, HNRNPA1P50, RP11-677M14.6, EIF3LP2,
KLHL3, CLEC20A, RP3-509I19.1, RPL23AP80, AP000721.4, RP11-162A12.3, RP11-1G11.2, AIMP1P1, PRUNE1P1, VDAC2P3, RP11-533K11.1, ZNF77, RP1-199J3.5, RPL7AP56, ANGPTL8, PRPH2, AC005740.4, RP5-1028K7.3, XXCOS-LUCA11.5, DDX18P1, ZFP30, RP11-1134I14.2, GDF5, AL049758.2, RPL12P21,
IFT70A, RAP1BP3, RP11-60C6.5, SLC35G1, SHQ1, RP3-406A7.5, MBLAC2, RP11-613M5.1, RP11-2H8.4, EIF4BP8, AL135791.1, BTF3P11, RP11-440D17.5, RP11-956J14.2, RP11-338C15.2, MTND2P3, RP4-657M3.2, RP11-164N20.2, FTLP18, RP11-810P12.6, OR4A41P, OR5K4, RP1-90J4.2, AC023347.2, RPL12P45,
HMGN2P24, PLA2G12AP2, RP11-137P24.5, CH17-13I23.2, FRG2GP, PDCL3P5, OR4A10P, OR9I3P, YBX1P6, OR1G1, OR3A3, CEACAMP4, RP11-460B17.1, AC087499.7, PDE7B, RP11-729L2.2, AC138645.2, MTND1P6, TSPY5P, FAM90A8, U82670.9, RP11-479I16.2, C16orf90, RP11-77B22.1, OR10R2,
OR7E116P, CHAT, FABP5P1, GXYLT1P6, GFRA4, OR4F7P, RP13-395E19.4, RP11-323I15.3, RP11-163E9.2, RP11-267D19.2, GAPDHP52, ZNF334, VN2R3P, TM4SF5, HNRNPA1P65, KRT8P42, WIZP1, ATP5PFP1, PRAMEF19, OR2F1, AKR1B1P8, ARL2BPP4, RP11-330C7.3, RP11-11C20.1, HDGFL1,
RAD23BP2, RP11-34P1.4, AP000295.9, RP11-757O6.4, OR7E87P, RP11-74K11.1, CH507-254M2.5, VIM2P, TAPBPL, COA7, HNRNPH1P2, UCP1, CASR, RP11-21M7.2, ZNF705CP, TSPAN2, RP11-72K17.1, RECQL5, CLUHP10, CYP1B1, RP11-178C3.1, SIGLEC21P, IGHVIII-20-2, RP11-640A1.4, HLA-S,
SNAPC5P1, RP11-109E12.4, AP000567.27, MTND5P4, RP11-430A19.2, CLUHP8, RP11-118M12.2, CHMP1AP1, RP11-505P4.5, RP11-955H22.4, OR51A9P, MTND1P5, DEFB113, OR4A2P, ADAM24P, AC005178.1, CTD-2027G2.1, CYP2AB1P, RP11-44N17.2, RP11-776A13.2, RP11-539D10.2, DUX4L33, RP11-690C23.5, OR2B8, BCL2L13,
HMGB3P13, FTH1P27, RP11-503I22.2, SERPINA2, RP11-495P10.4, ADIG, TEKTL1, RESP18, DUX4L17, AC103564.6, TRIM52, OR5AC4P, SLC6A18, ZNF480, OR4H12P, HMGB1P16, GUCY2GP, RBPJL, RBMXL2, RP11-136C24.3, CEACAM16, OR5AC1, RP11-361A23.3, SLC9B1P4, RP11-179D22.1,
RP11-536C10.19, RP11-242C24.3, VN1R5, OR52I1, SPATA31D2P, FAM27E2, FSCB, OR2T2, CICP18, ENO1P2, UROC1, PTCHD3P2, CTD-2501O3.2, WDR88, MTCO1P55, CICP19, RP11-182J1.14, ELOA3P, OLIG2, INTS7, RP13-726E6.2, FIGLA, RP11-178H8.3, ZNF76, C20orf202,
RP11-698E18.1, CYP11B1, OR51C4P, OR8A1, CT476828.20, RPL12P44, POLR3KP2, RP11-756P10.3, GPR149, AC017078.1, RP11-501M7.1, ME3, RPS15AP16, TBC1D22B, AC068533.7, CTD-3148I10.9, HNRNPA1P66, PAXIP1, PRR13P4, RP13-512J5.1, SPMIP2, EIF4BP4, FZD4, RP11-97O12.3, TARDBPP1,
GNAT3, RPS7P2, OR10AD1, CTC-311G1.2, UPP2, TEX101, RPL31P40, PGLYRP2, RP11-481L19.3, RP11-485O14.1, RP4-535B20.2, RP11-719L21.1, DEFB135, CRIP1P2, TRIM43, CH17-38B12.4, CRPP1, RP1-90J4.3, BP-2171C21.6, BRWD1P2, RP11-953B20.2, SLC7A15P, RP11-182E14.1, CH507-236L23.5, TNP1,
MTND1P9, AC092568.1, AF003529.2, CCND2P1, KLF7P1, RP11-25D10.2, OR6C68, ADA, CBX5P1, OR52J2P, RPS24P17, RP11-550C4.4, HOXC5, SEC11B, RP11-372K20.1, BTNL3, RPS12P18, RBPJP2, IL27, TBXT, MPC1L, HMGB1P36, FAM177A1P1, RP11-496I2.7, DEFT1P2

Transcription factor: EVX2 (even-skipped homeobox 2)
